Set: capped
Species: Homo sapiens
Database: Harmonizome dataset GeneRIF Biological Term Annotations
Set type: biological term
Association: gene-biological term associations from literature-supported statements describing functions of genes
Measurement: association by literature curation

Genes (9):
EIF4E, IAPP, MOV10, CMTR1, SPN, NUCB1, TLR3, RBMY1A1, THBS1
